# methionyl-initiator methionine tRNA binding

Organism: Saccharomyces cerevisiae S288C
Source: Gene Ontology annotations
Aspect: molecular function
Evidence codes: IDA direct assay; IMP mutant phenotype

Binding to methionine-initiator methionine tRNA.

Genes annotated directly (3):
- SUI3 (translation initiation factor eIF2 subunit beta): contributes to, IDA PMID:16565414
- GCD11 (translation initiation factor eIF2 subunit gamma): contributes to, IDA PMID:16565414 | enables, IMP PMID:30517694
- SUI2 (translation initiation factor eIF2 subunit alpha): contributes to, IDA PMID:16565414

Complexes and other annotated entities (1):
- Eukaryotic translation initiation factor 2 complex: enables, IDA PMID:8947054

Identifier: GO:1990856
Parent terms: is a tRNA binding
